Organism: Caenorhabditis elegans
Source: Alliance of Genome Resources disease annotations
Evidence codes: IEA electronic annotation

Associated genes (1):
- sin-3 (Paired amphipathic helix protein sin-3): implicated via orthology, IEA based on SIN3A (Hsa)

Disease: chromosome 15q24 deletion syndrome
A chromosomal deletion syndrome that is characterized by dysmorphic facial features, intellectual disability and seizure, has material basis in autosomal dominant inheritance of mutation in the SIN3A gene causing partial deletion of the long arm of chromosome 15.
Identifier: DOID:0060395
Synonyms: 15q24 deletion; 15q24 microdeletion; 15q24 microdeletion syndrome; interstitial deletion of chromosome 15q24; SIN3A-related condition; SIN3A-related intellectual disability syndrome
Parent terms: is a autosomal dominant disease; is a chromosomal deletion syndrome; is a intellectual disability
